glycerolipid metabolic process
Gallus gallus, Gene Ontology annotations

The chemical reactions and pathways involving glycerolipids, any lipid with a glycerol backbone. Diacylglycerol and phosphatidate are key lipid intermediates of glycerolipid biosynthesis.

Identifier: GO:0046486
Synonyms: glycerolipid metabolism
Parent terms: is a lipid metabolic process
Child terms with annotated genes: acylglycerol metabolic process (56); glycerophospholipid metabolic process (199); glycerolipid biosynthetic process (124); glycerolipid catabolic process (42)
Aspect: biological process
Evidence codes: IBA biological aspect of ancestor; IEA electronic annotation

Genes annotated directly (2):
- DGKE (diacylglycerol kinase epsilon): involved in, IBA
- DGKQ (diacylglycerol kinase theta): involved in, IBA; IEA

Genes annotated directly: involved in, IEA (7):
DGKA, DGKD, DGKG, DGKH, DGKK, DGKZ, GAL3ST1

Further genes annotated to more specific terms (225):
A0A8V0WZV8 A0A8V1A6N8 AADAC ABCA3 ABHD1 ABHD12 ABHD12B ABHD2 ABHD3 ABHD4 ABHD6 ABHD8 AGMO AGPAT1 AGPAT2 AGPAT5 APOA1 APOA4 APOA5 APOB APOC3 ARV1 ATG14 ATM BECN1
BPNT1 CAPNS2 CDS1 CDS2 CEPT1 CETP CHKA CHPT1 CHRM4 CRLS1 CWH43 DAGLA DAGLB DGAT2 DGKB DGKI DPM1 EFR3B ENPP2 ETNK1 ETNK2 FABP4 FAM126A FAR1 FIG4
GK5 GNPAT GPAM GPAT2 GPAT3 GPAT4 HADHA HDHD5 HDHD5L HRASLS IMPA1 IMPA2 IMPAD1 INPP1 INPP4A INPP4B INPP5A INPP5B INPP5D INPP5E INPP5F INPP5J INPP5K INPPL1A INPPL1B
IP6K1 IP6K2 IP6K3 ITPKA ITPKC LCAT LCLAT1 LIPC LIPE LIPG LIPH LIPI LMF1 LOC107057318 LOC112533497 LOC423226 LOC423229 LOC428870 LOC771362 LOC771552 LOC771560 LPCAT1 LPCAT3 LPGAT1 LPIN1
LPIN2 LPL LYPLA2 MBOAT2 MGLL MOGAT1 MPPE1 MTMR1 MTMR2 MTMR3 MTMR4 MTMR6 MTMR7 MTMR8 MTMR9LP NAAA NAPEPLD NR1H3 OC90 OCRL PCYT1A PCYT1B PCYT2 PEMT PGAP2
PGAP3 PGAP4 PGP PGS1 PI4K2A PI4K2B PI4KA PI4KB PIBPPDD4L PIGA PIGB PIGC PIGF PIGG PIGH PIGL PIGM PIGN PIGO PIGP PIGQ PIGU PIGV PIGW PIGX
PIGY PIGZ PIK3C2A PIK3C2B PIK3C2G PIK3C3 PIK3CA PIK3CB PIK3CD PIK3CG PIK3R4 PIKFYVE PIP4K2A PIP4K2B PIP4K2C PIP4P1 PIP5K1A PIP5K1B PIP5K1C PISD PITPNM1 PITPNM2 PLA2G10 PLA2G10L PLA2G15
PLA2G4A PLA2G4B PLA2G4EL2 PLA2G4EL6 PLA2G4F PLA2G5 PLA2G7 PLCB1 PLCB2 PLCD1 PLCE1 PLCG1 PLCG1L PLCG2 PLCH1 PLCH2 PLCL1 PLCL2 PLD1 PNLIPRP1 PNLIPRP3 PNPLA1 PNPLA1L PNPLA2 PNPLA4
PNPLA6 PNPLA7 PRDX6 PRR29 PTDSS1 PTDSS2 PTEN PTPMT1 SEL1L SELENOI SELENOI2 SERAC1 SIRT1 SLC30A5 SMG1 SMPD4 SYNJ1 SYNJ2 TAMM41 TMEM55A TMEM68 TNFAIP8L3 TTC7A UVRAG VAC14
